Isolated growth hormone deficiency type 2
Homo sapiens, Enrichr library Rare Diseases AutoRIF Gene Lists

Set type: genes associated with a disease
Resource: https://amp.pharm.mssm.edu/geneshot/

Genes (113):
RNPC3, ZNFX1, CNP, REN, SOX3, PGC, PDK1, ADIPOR2, GAA, ARPC5, GLP2R, LHX4, CA1, KCNB1, FGD1, MPZ, SOCS2, PROP1, PTH, MMP2, SOST, PROK2, PITX2, NCOA2, KL,
IGF1, SMPD1, PPM1B, CA2, PNPLA6, ARPC5L, BAD, BMP2, GHR, BOLL, SLC2A4, IGFBP3, IGHD, PTPRS, PDGFRB, GHRH, DDR2, AKT1, GNRHR, FGF23, MC2R, TBX19, SLC3A1, DLK1, TRH,
SMPD3, ARFGEF2, LOXL4, GHRHR, PROKR2, FSHB, NPR2, SLC2A1, GAN, KISS1R, DDX27, LHX3, BMPR1A, IGF1R, OTX2, GH1, PRL, FGFR1, RRAS, SP1, CSE1L, MKI67, LOXL3, PCNA, SST,
RUNX2, STS, HESX1, XYLT1, FGF8, ADIPOR1, PI3, GREB1, PHKA2, IGFBP1, CDK6, LOXL2, BMPR1B, APLN, CDK2, FAP, SRC, CDK4, POU1F1, LOX, ATF6, ACVR1, GHSR, SRSF2, PTGIS,
IL11, WNT4, EGFR, STAT5B, C3, PREPL, SLC12A3, CLCNKB, SPCS2, SOX2, ITGBL1, POMC, RCAN1
